# Perrault syndrome 5

Organism: Homo sapiens
Source: GenCC gene-disease validity submissions

Genes (1):
- TWNK (twinkle mtDNA helicase): strong (autosomal recessive, PanelApp Australia) PMID:18593709 PMID:32234020; definitive (autosomal recessive, ClinGen) PMID:8133312 PMID:16301523

Identifier: MONDO:0014504
